Set: Monoamine oxidase A deficiency
Species: Homo sapiens
Database: Enrichr library Rare Diseases AutoRIF Gene Lists
Set type: genes associated with a disease
Resource: https://amp.pharm.mssm.edu/geneshot/

Genes (180):
ADRA2A ADRB2 ADSL AIF1 ALB ALDH1A1 ALDH2 ALDH5A1 ANG AOC3 APP ARHGEF1 ARHGEF10 AVP AXL BAD BAK1 BAX BCL2L1 BDNF BOLL CA1 CA3 CASP1 CASP3
CASP8 CCL2 CCR5 CD14 CD24 CD44 CD68 CDCA7L CHAT CHRNA4 CNP COMT CPZ CRH CSF1 CSF2 CXCL10 CXCL9 CXCR3 CYP1A2 CYP2C19 CYP2D6 CYP2E1 CYP3A4 CYP3A5
DBH DBP DBT DCN DCT DDC DHFR DISC1 DRD2 DRD4 DSP DST DYRK1A E2F1 ECD EDA EFHC2 EFS EGFR ELP1 FABP4 FER FGF2 FOLR1 FST
G6PD GAL GAPDH GARS1 GAS6 GDF3 GFAP GPR37 GPR37L1 GRIN2B GRIN2D GRIN3B GRM5 HDC HMOX1 HPRT1 HTR1A HTR2A HTR2B HTR2C HTR7 HTT IL1R1 IL6 IMMT
IRF8 KDM1A LAT LDLR LGALS3 LPO LRRK2 MAG MAOA MAOB MAP2 MARCO MBP MECP2 MERTK MGA MOG MPG MSC MYC NAV1 NDP NET1 NGF NLGN3
NLRP3 NMU NOS1 NOS3 OLIG1 OLIG2 OMD PAH PARK7 PCNA PER1 PINK1 PIP PLP1 PLXNA2 PLXNA4 PNPLA2 POMC PRKN PROS1 PTEN PTGS2 PTN RAN RB1CC1
RHO RTN4 SARDH SCN5A SEMA6A SLC18A2 SLC6A2 SLC6A3 SLC6A4 SMAD3 SOD1 SP1 SPHK1 SPR SRC TAAR1 TEC TERT TG TGFB1 TLE5 TNF TPH1 TPH2 TREM2
TRPA1 TYR TYRO3 VIP VIT
